Set: COP9 signalosome complex (human)
Species: Homo sapiens
Database: Enrichr library CORUM
Set type: subunits of a protein complex or assembly
Resource: http://mips.helmholtz-muenchen.de/genre/proj/corum/

Genes (9):
COPS2 COPS3 COPS4 COPS5 COPS6 COPS7A COPS7B COPS8 GPS1
